# PD226173

Organism: Homo sapiens
Source: Probes & Drugs

Targets (16):
- ALDH1A1 (aldehyde dehydrogenase 1 family member A1): biochemical pActivity 5.55
- GAA (alpha glucosidase): biochemical pActivity 4.4
- GLA (galactosidase alpha): biochemical pActivity 4.35
- CASP1 (caspase 1): biochemical pActivity 4.5
- TP53 (tumor protein p53): biochemical pActivity 4.8
- TDP1 (tyrosyl-DNA phosphodiesterase 1): biochemical pActivity 4.5
- CASP7 (caspase 7): biochemical pActivity 4.5
- RECQL (RecQ like helicase): biochemical pActivity 4.45
- HPGD (15-hydroxyprostaglandin dehydrogenase): biochemical pActivity 5.15
- REP: biochemical pActivity 5.37
- CYP3A4 (cytochrome P450 family 3 subfamily A member 4): biochemical pActivity 4.5
- IMPA1 (inositol monophosphatase 1): biochemical pActivity 4.95
- HSD17B10 (hydroxysteroid 17-beta dehydrogenase 10): biochemical pActivity 5.4
- RORC (RAR related orphan receptor C): biochemical pActivity 4.7
- SMN1 (survival of motor neuron 1, telomeric): biochemical pActivity 4.85
- NT5E (5'-nucleotidase ecto): cellular pActivity 4.87
